Set: rankl
Species: Homo sapiens
Database: Harmonizome dataset GeneRIF Biological Term Annotations
Set type: biological term
Association: gene-biological term associations from literature-supported statements describing functions of genes
Measurement: association by literature curation

Genes (87):
- ADAM17 (ADAM metallopeptidase domain 17)
- ADIPOQ (adiponectin, C1Q and collagen domain containing)
- ANXA2 (annexin A2)
- BDKRB1 (bradykinin receptor B1)
- BDKRB2 (bradykinin receptor B2)
- BDNF (brain derived neurotrophic factor)
- BMP2 (bone morphogenetic protein 2)
- BRINP3 (BMP/retinoic acid inducible neural specific 3)
- BSG (basigin (Ok blood group))
- CCL20 (C-C motif chemokine ligand 20)
- CCR6 (C-C motif chemokine receptor 6)
- CD40LG (CD40 ligand)
- CXCL12 (C-X-C motif chemokine ligand 12)
- CXCL13 (C-X-C motif chemokine ligand 13)
- CXCL5 (C-X-C motif chemokine ligand 5)
- CXCR4 (C-X-C motif chemokine receptor 4)
- CYLD (CYLD lysine 63 deubiquitinase)
- CYP4F3 (cytochrome P450 family 4 subfamily F member 3)
- DACH1 (dachshund family transcription factor 1)
- DKK1 (dickkopf Wnt signaling pathway inhibitor 1)
- DNMT1 (DNA methyltransferase 1)
- DYNLL1 (dynein light chain LC8-type 1)
- E2F1 (E2F transcription factor 1)
- ESR1 (estrogen receptor 1)
- ESR2 (estrogen receptor 2)
- FGF23 (fibroblast growth factor 23)
- FOS (Fos proto-oncogene, AP-1 transcription factor subunit)
- GSK3B (glycogen synthase kinase 3 beta)
- HIF1A (hypoxia inducible factor 1 subunit alpha)
- ICAM1 (intercellular adhesion molecule 1)
- IFNG (interferon gamma)
- IL10 (interleukin 10)
- IL11 (interleukin 11)
- IL18 (interleukin 18)
- IL1B (interleukin 1 beta)
- IL22 (interleukin 22)
- IL23A (interleukin 23 subunit alpha)
- IL6 (interleukin 6)
- IL6R (interleukin 6 receptor)
- IL6ST (interleukin 6 cytokine family signal transducer)
- LEP (leptin)
- LIF (LIF interleukin 6 family cytokine)
- LILRB1 (leukocyte immunoglobulin like receptor B1)
- LILRB4 (leukocyte immunoglobulin like receptor B4)
- MAP3K7 (mitogen-activated protein kinase kinase kinase 7)
- MAPK1 (mitogen-activated protein kinase 1)
- MAPK3 (mitogen-activated protein kinase 3)
- MIF (macrophage migration inhibitory factor)
- MIR126 (microRNA 126)
- MIR140 (microRNA 140)
- MIR335 (microRNA 335)
- MMP1 (matrix metallopeptidase 1)
- MMP13 (matrix metallopeptidase 13)
- MMP14 (matrix metallopeptidase 14)
- MSX1 (msh homeobox 1)
- MYC (MYC proto-oncogene, bHLH transcription factor)
- NFATC1 (nuclear factor of activated T cells 1)
- NFKB1 (nuclear factor kappa B subunit 1)
- NOS3 (nitric oxide synthase 3)
- OSM (oncostatin M)
- PPP2CA (protein phosphatase 2 catalytic subunit alpha)
- PRKACA (protein kinase cAMP-activated catalytic subunit alpha)
- PTGS2 (prostaglandin-endoperoxide synthase 2)
- PTH (parathyroid hormone)
- PTK2 (protein tyrosine kinase 2)
- PTX3 (pentraxin 3)
- RGS12 (regulator of G protein signaling 12)
- S1PR1 (sphingosine-1-phosphate receptor 1)
- SOCS1 (suppressor of cytokine signaling 1)
- SOCS3 (suppressor of cytokine signaling 3)
- SQSTM1 (sequestosome 1)
- STAT6 (signal transducer and activator of transcription 6)
- TAB2 (TGF-beta activated kinase 1 (MAP3K7) binding protein 2)
- TAB3 (TGF-beta activated kinase 1 (MAP3K7) binding protein 3)
- THNSL2 (threonine synthase like 2)
- TIMP1 (TIMP metallopeptidase inhibitor 1)
- TLR4 (toll like receptor 4)
- TNF (tumor necrosis factor)
- TNFAIP6 (TNF alpha induced protein 6)
- TNFRSF11A (TNF receptor superfamily member 11a)
- TNFRSF11B (TNF receptor superfamily member 11b)
- TNFSF10 (TNF superfamily member 10)
- TNFSF11 (TNF superfamily member 11)
- TNFSF14 (TNF superfamily member 14)
- TRAF6 (TNF receptor associated factor 6)
- VEGFA (vascular endothelial growth factor A)
- WNT3A (Wnt family member 3A)
